Organism: Mus musculus
Source: miEAA, miRTarBase mature

microRNAs (17):
mmu-let-7b-5p, mmu-miR-140-5p, mmu-miR-185-5p, mmu-miR-1964-5p, mmu-miR-24-3p, mmu-miR-3104-5p, mmu-miR-3106-5p, mmu-miR-324-3p, mmu-miR-3473a, mmu-miR-3473b, mmu-miR-5114, mmu-miR-5135, mmu-miR-713, mmu-miR-741-3p, mmu-miR-762, mmu-miR-876-3p, mmu-miR-882

microRNA set: 4931428F04Rik
